Leukemia_Passioura05_105genes
Homo sapiens, GeneSigDB

Table S6 - Genes down-regulated by N-rasG13R in K562 cells

Tissue: Leukemia
Study organism: Human
Platform: Clontech_Atlas_13K
Source paper: PMID 15705876, TableS61

Genes (98):
- ADAM17 (ADAM metallopeptidase domain 17)
- AKT1 (AKT serine/threonine kinase 1)
- AKT2 (AKT serine/threonine kinase 2)
- ARHGDIB (Rho GDP dissociation inhibitor beta)
- BAX (BCL2 associated X, apoptosis regulator)
- BIRC5 (baculoviral IAP repeat containing 5)
- BRAF (B-Raf proto-oncogene, serine/threonine kinase)
- CASP3 (caspase 3)
- CCNB1 (cyclin B1)
- CCND2 (cyclin D2)
- CCND3 (cyclin D3)
- CCNE1 (cyclin E1)
- CDC16 (cell division cycle 16)
- CDC25A (cell division cycle 25A)
- CDC27 (cell division cycle 27)
- CDC37 (cell division cycle 37, HSP90 cochaperone)
- CDC6 (cell division cycle 6)
- CDK1 (cyclin dependent kinase 1)
- CDK10 (cyclin dependent kinase 10)
- CDK13 (cyclin dependent kinase 13)
- CDK16 (cyclin dependent kinase 16)
- CDK2 (cyclin dependent kinase 2)
- CDK4 (cyclin dependent kinase 4)
- CDK5R1 (cyclin dependent kinase 5 regulatory subunit 1)
- CDK6 (cyclin dependent kinase 6)
- CDK7 (cyclin dependent kinase 7)
- CLK3 (CDC like kinase 3)
- COL16A1 (collagen type XVI alpha 1 chain)
- CSE1L (chromosome segregation 1 like)
- DAP3 (death associated protein 3)
- DAXX (death domain associated protein)
- DDIT3 (DNA damage inducible transcript 3)
- DFFA (DNA fragmentation factor subunit alpha)
- E2F1 (E2F transcription factor 1)
- EGF (epidermal growth factor)
- EPHB4 (EPH receptor B4)
- EPS15 (epidermal growth factor receptor pathway substrate 15)
- ERBB2 (erb-b2 receptor tyrosine kinase 2)
- ERCC3 (ERCC excision repair 3, TFIIH core complex helicase subunit)
- FGD1 (FYVE, RhoGEF and PH domain containing 1)
- FGF6 (fibroblast growth factor 6)
- FGF8 (fibroblast growth factor 8)
- FGF9 (fibroblast growth factor 9)
- FN1 (fibronectin 1)
- GRB10 (growth factor receptor bound protein 10)
- HDGF (heparin binding growth factor)
- IFNAR2 (interferon alpha and beta receptor subunit 2)
- IGF2R (insulin like growth factor 2 receptor)
- ILK (integrin linked kinase)
- ITGA9 (integrin subunit alpha 9)
- ITGB3BP (integrin subunit beta 3 binding protein)
- ITGB6 (integrin subunit beta 6)
- KISS1 (KiSS-1 metastasis suppressor)
- KRT10 (keratin 10)
- LRPAP1 (LDL receptor related protein associated protein 1)
- LRRC14 (leucine rich repeat containing 14)
- MAPK10 (mitogen-activated protein kinase 10)
- MAPK12 (mitogen-activated protein kinase 12)
- MAPK14 (mitogen-activated protein kinase 14)
- MAPRE1 (microtubule associated protein RP/EB family member 1)
- MFNG (MFNG O-fucosylpeptide 3-beta-N-acetylglucosaminyltransferase)
- MIF (macrophage migration inhibitory factor)
- MMP19 (matrix metallopeptidase 19)
- MMP8 (matrix metallopeptidase 8)
- MSH2 (mutS homolog 2)
- MSH6 (mutS homolog 6)
- MST1 (macrophage stimulating 1)
- MTA1 (metastasis associated 1)
- NF2 (NF2, moesin-ezrin-radixin like (MERLIN) tumor suppressor)
- NID1 (nidogen 1)
- NTRK1 (neurotrophic receptor tyrosine kinase 1)
- PAK1 (p21 (RAC1) activated kinase 1)
- PCNA (proliferating cell nuclear antigen)
- PDCD10 (programmed cell death 10)
- PDGFRB (platelet derived growth factor receptor beta)
- PLAU (plasminogen activator, urokinase)
- PLK1 (polo like kinase 1)
- PRKDC (protein kinase, DNA-activated, catalytic subunit)
- PTK2B (protein tyrosine kinase 2 beta)
- PURA (purine rich element binding protein A)
- RAD51 (RAD51 recombinase)
- RAF1 (Raf-1 proto-oncogene, serine/threonine kinase)
- RARA (retinoic acid receptor alpha)
- RFC5 (replication factor C subunit 5)
- RHOQ (ras homolog family member Q)
- RPA1 (replication protein A1)
- SEPTIN7 (septin 7)
- TGFB2 (transforming growth factor beta 2)
- THBS1 (thrombospondin 1)
- TIMP2 (TIMP metallopeptidase inhibitor 2)
- TIMP4 (TIMP metallopeptidase inhibitor 4)
- TOP2A (DNA topoisomerase II alpha)
- TP53BP2 (tumor protein p53 binding protein 2)
- TRAF6 (TNF receptor associated factor 6)
- VCAN (versican)
- WEE1 (WEE1 G2 checkpoint kinase)
- WNT2 (Wnt family member 2)
- WNT8B (Wnt family member 8B)
